regulation of mhc class ii biosynthetic process
Homo sapiens, Harmonizome dataset GO Biological Process Annotations

Any process that modulates the frequency, rate or extent of the chemical reactions and pathways resulting in the formation of MHC class II. (Gene Ontology, GO_0045346)

Link: http://amigo.geneontology.org/amigo/term/GO:0045346
Set type: biological process
Association: gene-biological process associations from curated gene annotations
Measurement: association by literature curation

Genes (13):
- NFX1 (nuclear transcription factor, X-box binding 1)
- CIITA (class II major histocompatibility complex transactivator)
- IL10 (interleukin 10)
- AZU1 (azurocidin 1)
- IFNG (interferon gamma)
- IL4 (interleukin 4)
- HDAC2 (histone deacetylase 2)
- TLR4 (toll like receptor 4)
- SIRT1 (sirtuin 1)
- MARCHF8 (membrane associated ring-CH-type finger 8)
- SPI1 (Spi-1 proto-oncogene)
- PF4 (platelet factor 4)
- XBP1 (X-box binding protein 1)
